Organism: Homo sapiens
Source: Enrichr library GWAS Catalog 2025
Set type: genes mapped to variants associated with a trait
Resource: https://www.ebi.ac.uk/gwas

Genes (42):
STN1 FXYD4 SKIC3 CSNK2A2 CPLANE1 SBSPON LRFN5 ROCK1 ACYP2 DHX35 SYT16 PELI2 CFAP57 GINS1 CXCR4 MYLK4 NINL DKK2 GRM7 CELF4 ZNF676 PAPSS1 PYGB TMPRSS7 TERT
CTC1 TERF1 NCR2 ASCC2 SLC25A21 RTEL1 ELL2 TNR POT1 TRDMT1 KRT80 SLC44A4 KPNA5 ONECUT1 PARP1 SH3PXD2A RASGEF1A

Set: TELOMERE LENGTH
